GO term: medial membrane band
Species: Nakaseomyces glabratus CBS 138
Database: Gene Ontology annotations
Description: A sterol-rich region of the plasma membrane which forms at the cell surface overlying the contractile ring and spreads into the invaginating plasma membrane surrounding the septum.
Identifier: GO:0032178
Parent terms: is a cellular anatomical structure; part of plasma membrane; part of cell division site
Aspect: cellular component
Evidence codes: IEA electronic annotation

Genes annotated directly (1):
- CAGL0F05885g: located in, IEA
